Gene set: golgi-associated vesicle membrane
Species: Homo sapiens
Database: Harmonizome dataset GO Cellular Component Annotations 2015
Description: The lipid bilayer surrounding a vesicle associated with the Golgi apparatus. (Gene Ontology, GO_0030660)
Link: http://amigo.geneontology.org/amigo/term/GO:0030660
Set type: cellular component

Genes (18):
- ARFGAP1 (ARF GTPase activating protein 1)
- CNGA2 (cyclic nucleotide gated channel subunit alpha 2)
- CNGA4 (cyclic nucleotide gated channel subunit alpha 4)
- CNGB1 (cyclic nucleotide gated channel subunit beta 1)
- CSPG5 (chondroitin sulfate proteoglycan 5)
- GJA1 (gap junction protein alpha 1)
- ITM2B (integral membrane protein 2B)
- KDELR1 (KDEL endoplasmic reticulum protein retention receptor 1)
- PI4KA (phosphatidylinositol 4-kinase alpha)
- PKD1 (polycystin 1, transient receptor potential channel interacting)
- RASSF9 (Ras association domain family member 9)
- RHO (rhodopsin)
- SPPL2A (signal peptide peptidase like 2A)
- SPPL2B (signal peptide peptidase like 2B)
- SPPL3 (signal peptide peptidase like 3)
- TMED2 (transmembrane p24 trafficking protein 2)
- ZDHHC13 (zDHHC palmitoyltransferase 13)
- ZDHHC17 (zDHHC palmitoyltransferase 17)
